Gene set: ESTRAMUSTINE
Species: Homo sapiens
Database: Harmonizome dataset DGIdb Drug Targets 2026
Link: https://dgidb.org/results?searchType=drug&searchTerms=ESTRAMUSTINE
Set type: drug
Association: protein-drug associations by data aggregation and curation
Measurement: association by data aggregation

Genes (11):
- HEXB (hexosaminidase subunit beta)
- KLK3 (kallikrein related peptidase 3)
- BAX (BCL2 associated X, apoptosis regulator)
- BCL2 (BCL2 apoptosis regulator)
- TDP1 (tyrosyl-DNA phosphodiesterase 1)
- BLM (BLM RecQ like helicase)
- KAT2A (lysine acetyltransferase 2A)
- USP1 (ubiquitin specific peptidase 1)
- POLK (DNA polymerase kappa)
- VDR (vitamin D receptor)
- AR (androgen receptor)
